Organism: Homo sapiens
Source: Enrichr library GWAS Catalog 2025
Set type: genes mapped to variants associated with a trait
Resource: https://www.ebi.ac.uk/gwas

Genes (11):
- ADH1B (alcohol dehydrogenase 1B (class I), beta polypeptide)
- ADCY2 (adenylate cyclase 2)
- GALNT14 (polypeptide N-acetylgalactosaminyltransferase 14)
- WDFY3 (WD repeat and FYVE domain containing 3)
- CSGALNACT1 (chondroitin sulfate N-acetylgalactosaminyltransferase 1)
- HLA-DQA1 (major histocompatibility complex, class II, DQ alpha 1)
- KCNC4 (potassium voltage-gated channel subfamily C member 4)
- HLA-DQB1 (major histocompatibility complex, class II, DQ beta 1)
- ABTB3 (ankyrin repeat and BTB domain containing 3)
- TENM3 (teneurin transmembrane protein 3)
- MUC21 (mucin 21, cell surface associated)

Set: OROPHARYNX CANCER
